Set: Carcinoma, Basal Cell
Species: Homo sapiens
Database: Harmonizome dataset DisGeNET Gene-Disease Associations
Link: https://www.disgenet.org/browser/0/1/0/C4721806
Set type: disease
Association: gene-disease associations curated from genetic association studies
Measurement: genetic association by data aggregation from genome-wide association and other genetic association studies

Genes (524):
ABCB6 ACE ACKR3 ACTB ACTRT1 ADRA1A ADRA2B AEBP1 AGT AGTR1 AGTR2 AHSA1 AIMP2 AKAP12 AKT1 AKT2 ALDH1A1 ALK ANXA1 APC APOA1 APOE AR ARC AS3MT
ASIP ATF4 ATM ATR BAAT BAP1 BAX BCAT2 BCL2 BCOR BGN BMI1 BMP2 BMPR1A BNC1 BRAF BRCA1 BRCA2 BRINP1 BRS3 BTN3A3 BTRC C11orf65 CALB2 CAP1
CAPN1 CAPN2 CASP10 CASP8 CBLL2 CCAR2 CCDC6 CCL2 CCL5 CCN1 CCN2 CCND1 CD200 CD24 CD274 CD34 CD38 CD3E CD44 CD68 CD82 CDH13 CDK4 CDKN2A CDKN2B
CDX2 CEBPD CFAP97 CHEK2 CHKA CHRM2 CHUK CIB1 CIMAP1A CIMAP3 CKAP4 CLEC4G CLPTM1L COL18A1 COMMD3-BMI1 COMP COX5A COX8A CPOX CRABP1 CREBBP CRK CRP CRYZ CSF2
CSMD1 CTLA4 CTNNB1 CTSH CTSK CXCL10 CXCL11 CXCL12 CXCL8 CXCL9 CXCR3 CXCR4 CXCR6 CYLD CYP1A1 CYP24A1 CYP27A1 CYP27B1 CYP2B6 CYP2D6 CYP2R1 DCN DDB2 DEFB1 DEFB108B
DEFB4A DEFB4B DESI2 DICER1 DKK1 DLX3 DNAJA3 DPH3 DSG2 DSG3 EDN1 EDNRA EGF EGFR EGR3 EIF4E ELN EPCAM EPHA1 ERBB2 ERBB3 ERCC1 ERCC2 ERCC3 ERCC4
ERCC5 ERCC6 ERP29 ESR1 ESR2 ETFA EXOC2 EZH2 F9 FAN1 FAP FAS FASLG FBXW7 FCGR1A FGF2 FGFR2 FGFR3 FGFR4 FHIT FLACC1 FLT1 FN1 FOS FOXC2
FOXE1 FOXM1 FST GALNT14 GAP43 GAPDH GATA3 GATA6 GC GDF1 GEM GJA1 GLI1 GLI2 GLI3 GLRX GPR42 GRAP2 GREM1 GRHL3 GSTK1 GSTM1 GSTM3 GSTP1 GSTT1
HAL HAS3 HDAC1 HES1 HGF HHIP HIF1A HIPK2 HLA-C HLA-DRB1 HM13 HMGA1 HMGA2 HMGB1 HOXB4 HPGDS HPSE HRAS HTR2A HYAL3 ICAM1 IFI30 IFNA1 IFNA13 IFNG
IFT88 IGF2BP1 IGFBP2 IGFBP7 IL10 IL17A IL1B IL2 IL22 IL23A IL2RA IL6 ILK ING1 ING2 INTU INVS IRF4 ISG20 ITGAM ITGB1 IVL JAG1 JUN KAT8
KDM5B KEAP1 KHDRBS1 KIF3A KIR2DS3 KIR3DL1 KITLG KLF14 KLF4 KRAS KRT15 KRT17 KRT19 KRT20 KRT5 LATS1 LCN2 LEF1 LGALS3 LGR5 LGR6 LIAT1 LIN28B LMLN LMNA
LPAR2 MAL MAP2K7 MAPK1 MAPK14 MAPK3 MAU2 MC1R MCAM MCL1 MDM2 MIB1 MICA MLH1 MLH3 MME MMP10 MMP11 MMP12 MMP13 MMP2 MMP3 MMP8 MMP9 MRC1
MRTFA MSH2 MSH3 MSH6 MSI1 MT-CO1 MT-CO2 MTA1 MTHFR MTOR MTSS1 MUC1 MUL1 MUS81 MYB MYCN NABP2 NAMPT NBN NCAM1 NDRG1 NDUFA1 NEIL3 NEO1 NF1
NFIB NID1 NLRP2 NLRP3 NME1 NNMT NOP53 NOS2 NOTCH1 NQO1 NR1H2 NR3C1 NRAS NSD2 NT5E NTHL1 NTN1 OCA2 ODC1 ODF4 OGG1 PADI6 PALB2 PASD1 PBK
PCNA PDCD1 PDE5A PDGFA PDGFRA PDGFRB PDPN PFN1 PGF PHLDA1 PI3 PIK3CA PIK3CB PIK3CD PIK3CG PINX1 PLAAT4 PLAGL1 PLAU PLAUR PLG PLIN2 PMS1 PMS2 POLDIP2
POLH POLR1G POMC POT1 PPP1R13L PPP6C PPT1 PRC1 PRKAA1 PRKAA2 PRKAB1 PRKCD PRKN PTCH1 PTCH2 PTGS1 PTGS2 PTK2B PTPN1 PTPN14 PTPRC RARB RASA1 RASGRP1 RASSF1
RB1 RECQL4 REN RET RGMA RGS22 RGS6 RHOU RMDN3 RNF139 RNF19A RNH1 ROS1 RPE65 RPS20 RUNX2 RUNX3 S100A4 S100A7 S1PR3 SC5D SCO2 SEMA4A SERPINE1 SETD2
SFRP5 SHC3 SHH SIAH1 SIRT1 SIRT2 SIRT3 SIRT6 SLC25A16 SLC25A43 SLC27A1 SLC27A6 SLC2A1 SLC45A2 SLC7A5 SLC7A7 SLC7A8 SLCO6A1 SMAD2 SMAD4 SMAD7 SMARCA4 SMO SNAI2 SOAT1
SOCS1 SOCS3 SOD2 SOX10 SOX2 SOX9 SPATA19 SRF SRPK1 SSTR4 STAT1 STAT3 STAT5A STAT5B STAT6 STK11 SUFU TAC1 TAFAZZIN TAS2R38 TAT TBX1 TCF7L2 TCHHL1 TDO2
TEK TERT TEX101 TGFB1 TGFB2 TGFB3 TGFBR1 TGFBR2 TGM3 THBD TIMP2 TLE1 TLR7 TMC6 TMPO TNF TNFRSF1B TNKS2 TP53 TP53BP1 TP63 TRPV2 TSC2 TWIST1 TYMP
TYR UBAC2 UVRAG VDR VEGFA VIM WASL WHR1 WNT1 WNT10A WNT5A XPA XPC XRCC1 XRCC2 XRCC3 YAP1 ZACN ZFHX4 ZNF189 ZNF24 ZNF396 ZNF410 ZUP1
